Gene set: GOMF_DNA_POLYMERASE_ACTIVITY
Species: Mus musculus
Database: MSigDB 2026.2.Mm, GO molecular function
Description: DNA polymerase activity
Exact source: GO:0034061

Members (27):
- Polm (polymerase (DNA directed), mu)
- Polh (polymerase (DNA directed), eta (RAD 30 related))
- Terf1 (telomeric repeat binding factor 1)
- Tep1 (telomerase associated protein 1)
- Tert (telomerase reverse transcriptase)
- Dntt (deoxynucleotidyltransferase, terminal)
- Pola1 (polymerase (DNA directed), alpha 1)
- Rev3l (REV3 like, DNA directed polymerase zeta catalytic subunit)
- Polg2 (polymerase (DNA directed), gamma 2, accessory subunit)
- Polk (polymerase (DNA directed), kappa)
- Pold4 (polymerase (DNA-directed), delta 4)
- Pold3 (polymerase (DNA-directed), delta 3, accessory subunit)
- Pole (polymerase (DNA directed), epsilon)
- Pold1 (polymerase (DNA directed), delta 1, catalytic subunit)
- Pola2 (polymerase (DNA directed), alpha 2)
- Poll (polymerase (DNA directed), lambda)
- Primpol (primase and polymerase (DNA-directed))
- Dkc1 (dyskeratosis congenita 1, dyskerin)
- Terf2 (telomeric repeat binding factor 2)
- Ptges3 (prostaglandin E synthase 3)
- Polg (polymerase (DNA directed), gamma)
- Polb (polymerase (DNA directed), beta)
- Rev1 (REV1, DNA directed polymerase)
- Poli (polymerase (DNA directed), iota)
- Poln (DNA polymerase N)
- Polq (polymerase (DNA directed), theta)
- Terc (telomerase RNA component)
